# Kv4.3-KChIP1 channel complex

Organism: Macaca mulatta
Source: Gene Ontology annotations
Aspect: cellular component
Evidence codes: IEA electronic annotation

A voltage-gated potassium channel complex that contains the Kv channel interacting protein KChIP1 associated with the channel via interaction with the Kv alpha subunit 4.3.

Genes annotated directly (2):
- KCND3 (potassium voltage-gated channel subfamily D member 3): part of, IEA
- KCNIP1 (potassium voltage-gated channel interacting protein 1): part of, IEA

Identifier: GO:0071196
Parent terms: is a voltage-gated potassium channel complex
